Organism: Mus musculus (genes given as human orthologs)
Source: Harmonizome dataset MPO Gene-Phenotype Associations
Set type: phenotype
Association: gene-phenotype associations from phenotyping studies of knockout mice
Measurement: association by various assays depending on phenotype

Genes (391):
IER3, FKBP1B, ADM, ATP8A1, GUCY1A1, MSTN, SIRT1, MAPK7, PPARG, KIFAP3, HSPB8, PPARGC1A, POR, ATP2A2, GSTO2, PITX2, CALCRL, GRIN2D, OVOL2, TRIM63, LEPR, TSC1, XIRP2, NCSTN, ADORA2A,
SLC4A1, ZFPM1, RXRA, MECOM, TRAF6, AGTR2, CHD2, NDST1, DES, GATA5, PABPC4, ERBB2, FOXP3, AP2B1, TCAP, LDB3, DEDD, RNLS, MED24, KLF5, SLC9A1, ABL1, SLC6A4, IGF2, NDUFS3,
FBXO11, ALDH1A2, SNORD50A, PHC1, XIRP1, TNNI3, ACVRL1, FOXJ1, CD2AP, SPTB, HAND1, NDUFS6, ACE, ESR1, FGF16, PKD1, ADAM17, KCNN4, QKI, PLAU, MYLK3, GJA1, OTX2, TMEM100, EPO,
FHL2, JUP, PTPRB, CAV1, CHGA, SS18, ITGAV, TH, CHRD, EP300, NOX4, MOSPD3, DYRK1A, RCAN1, LAMA4, SFRP1, SPEG, GAA, ACACB, COL1A1, LOX, PDCD1, PLAGL1, HUWE1, PARD3,
IGF2R, AGO2, TNF, SIRT2, CD36, DUSP6, NFATC4, RBL2, ACE2, LTBP4, PNMT, FGFR2, PLA2G4A, LY6E, BMP4, PFKM, SLC38A10, NFATC1, GYS1, CASQ2, CALR, POFUT1, PTPN11, TTC7A, HDAC9,
ELN, GHR, IDUA, MAPK6, TBX5, SIRT7, MYBPC3, INPP5F, HOXA3, VCL, PLCE1, ACSL4, ITPA, PTGER1, VAV3, AMER1, MB, CSRP3, FABP3, TTN, TPM1, ABCA1, TSC22D1, SOD2, ENG,
BMP10, GRK2, ASXL2, CYP11B2, CD28, GPI, SMARCAD1, GHRHR, SPP1, LASP1, KCNMB1, WNK1, MKS1, GAB1, HOXA1, BRAF, ESR2, IL6, STEAP3, DNAH5, HMOX1, GLA, HSD11B2, GRB14, KCNQ1,
UBE4B, SLC2A4, CTNNA3, EIF2AK1, PDGFA, DNAAF4, WHRN, TAL1, TBC1D4, EFNB2, F3, KLF3, MYOZ2, FES, SLIT3, GJC1, SNORD50B, MARK2, MUS81, HTRA2, LTA, FOXM1, FXYD1, BMAL1, SMARCA1,
CACNB3, FXR1, ADGRF5, MAPK1, BABAM2, THRA, DOT1L, SCG5, ELOA, PLAT, KDM6A, TP53, NF1, HMGA1, GNAS, NCF1, NCOA6, VEGFB, EAF2, AHR, NTF3, ADAMTS6, RAMP2, TERC, APOE,
MYC, IRX4, CSNK2A1, SCNN1B, PDGFB, PPP3CB, WASF2, PNPLA2, PAPPA2, BLOC1S1, HTR2B, SSR1, EGFR, SMYD1, ANK1, TIMP4, TRIM54, RAF1, PBRM1, VDR, SMTN, NOTCH2, FBN1, ACTC1, SPTBN1,
ADIPOQ, GPX7, CKMT2, NEK6, CORIN, FLVCR1, TAB1, GRK5, CACNA1C, NOS1, ECE1, NOS3, SGCG, ZMPSTE24, TCF7, COX7A1, TSC2, RRAD, SOS1, CBX6, VAV2, MAP3K7, AKAP12, SPNS1, HPRT1,
LRP2, MYL2, RASSF1, CXADR, ARL4D, FUS, HRAS, RYR2, FSTL3, TRIM55, PIKFYVE, KLF15, CDKN1B, EPHB4, LEP, ACTN4, FGF9, SEMA3A, VEGFA, MED1, PDGFRB, LATS2, INS, CHST14, TIMP3,
ANKRD26, HDAC5, MYH6, GALC, BICRAL, XYLB, NEDD4L, PPP1R3C, MYCN, KLK3, HDAC2, NRG1, SLC25A4, ACKR3, HEY2, HP1BP3, IFT122, LNPEP, CRTC1, MIB1, ASNS, NCOR1, NPR1, NTRK3, IGFBP2,
FGFR1, DNAH11, LAMP2, FKBP1A, TPH1, SLC22A5, ROBO1, DNASE1L2, SLC6A6, CKM, ITGB3, BSCL2, AGT, HOPX, MBD4, MTUS1, TLR2, EPOR, MYO6, CDH2, PDLIM5, BBX, KRAS, GIPC1, DLC1,
PRDM16, POSTN, MORF4L1, TKT, SEC24B, AKAP13, NPRL3, AIFM1, MYH10, NACA, CYBB, TBX20, VIP, TBC1D2B, AGTR1, CYP51A1, THBS4, GUCY2C, CNOT3, PLN, TCF7L1, SNX27, IFT25, SLC8A1, TIE1,
PTGS2, DRD5, ACAN, POLG, WT1, SPTA1, TNNT2, LMNA, MEF2C, MARVELD2, NPPA, CAV3, EPAS1, LDHA, HBEGF, MAPK3

Gene list: abnormal heart size
change from normal in the physical magnitude of the cardiac muscle or any of its component structures (Mammalian Phenotype Ontology, MP_0005406)
Link: http://www.informatics.jax.org/searches/Phat.cgi?id=MP:0005406
